Organism: Gallus gallus
Source: Gene Ontology annotations
Aspect: cellular component
Evidence codes: IBA biological aspect of ancestor; IEA electronic annotation

Genes annotated directly (3):
- BLOC1S2 (biogenesis of lysosomal organelles complex 1 subunit 2): part of, IBA; IEA
- TOPORS (TOP1 binding arginine/serine rich protein): part of, IEA
- TUBG1 (tubulin gamma 1): part of, IEA

Genes annotated directly: part of, IBA (5):
TUBGCP5, TUBGCP3, TUBGCP6, TUBGCP4, TUBGCP2

Further genes annotated to more specific terms (3):
- CDK5RAP2 (CDK5 regulatory subunit associated protein 2)
- MZT1 (mitotic spindle organizing protein 1)
- NME7 (NME/NM23 family member 7)

GO term: gamma-tubulin complex
A multiprotein complex composed of gamma-tubulin and other non-tubulin proteins. Gamma-tubulin complexes are localized to microtubule organizing centers, and play an important role in the nucleation of microtubules. The number and complexity of non-tubulin proteins associated with these complexes varies between species.
Identifier: GO:0000930
Parent terms: is a protein-containing complex; part of microtubule organizing center
Child terms with annotated genes: gamma-tubulin ring complex (5)
